glycosphingolipid biosynthetic process
Aspergillus nidulans FGSC A4, Gene Ontology annotations

The chemical reactions and pathways resulting in the formation of a glycosphingolipid, a compound composed of a ceramide backbone covalently linked to at least one carbohydrate moiety.

Identifier: GO:0006688
Synonyms: glycosphingolipid anabolism; glycosphingolipid biosynthesis; glycosphingolipid formation; glycosphingolipid synthesis; glycosylceramide biosynthetic process
Parent terms: is a glycosphingolipid metabolic process; is a glycolipid biosynthetic process; is a sphingolipid biosynthetic process
Child terms with annotated genes: glucosylceramide biosynthetic process (3); mannosyl-inositol phosphorylceramide biosynthetic process (2)
Aspect: biological process
Evidence codes: IEA electronic annotation

Genes annotated directly (2):
- ANIA_06534 (mannosylinositol phosphorylceramide synthase catalytic subunit surA): involved in, IEA
- ANIA_11000 (glycosyltransferase family 32 protein): involved in, IEA

Further genes annotated to more specific terms (3):
- ANIA_05688 (putative cyclopropane-fatty-acyl-phospholipid synthase)
- ANIA_07375 (uncharacterized protein)
- ANIA_08806 (putative ceramide glucosyltransferase)
